# MLL3/4 complex

Organism: Sus scrofa
Source: Gene Ontology annotations
Aspect: cellular component
Evidence codes: IBA biological aspect of ancestor; IEA electronic annotation

A protein complex that can methylate lysine-4 of histone H3, and which contains either of the protein subunits MLL3 or MLL4 in mammals, or equivalent in other species.

Genes annotated directly (8):
- ASH2L (ASH2 like, histone lysine methyltransferase complex subunit): part of, IEA
- DPY30 (dpy-30 histone methyltransferase complex regulatory subunit): part of, IEA
- KDM6A (lysine demethylase 6A): part of, IBA
- KDM6B (lysine demethylase 6B): part of, IBA
- KMT2C (lysine methyltransferase 2C): part of, IEA; IBA
- PAGR1 (PAXIP1 associated glutamate rich protein 1): part of, IBA; IEA
- PAXIP1 (PAX interacting protein 1): part of, IBA; IEA
- RBBP5 (RB binding protein 5, histone lysine methyltransferase complex subunit): part of, IEA

Identifier: GO:0044666
Synonyms: Trr/COMPASS-like complex
Parent terms: is a histone methyltransferase complex
